# extramedullary plasmacytoma

Organism: Homo sapiens
Source: Harmonizome dataset DISEASES Text-mining Gene-Disease Association Evidence Scores
Set type: disease
Association: gene-disease associations from automated text-mining of biomedical literature
Measurement: association by text-mining

Genes (28):
MAEA, CD79A, ZNF347, CD38, ZBTB20, ITGA5, CLDN6, NCAM1, MIR93, MAGEA4, MAGEC1, IGHV1-2, B2M, ASPN, CLTC, PTPRC, MAGEA1, BIN1, FOXP1, MIR223, BMP6, MALT1, IRF4, MAGEA3, ALK,
CNOT1, CDKN2B, PAX5
